Disease: isolated growth hormone deficiency type II
Species: Mus musculus
Database: Rat Genome Database disease ontology annotations
Description: An isolated growth hormone deficiency characterized by autosomal dominant inheritance of low but detectable levels of GH1 resulting in variable degrees of dwarfism which are responsive to growth hormone therapy that has material basis in dominant negative mutations in the GH1 gene on chromosome 17q23.3.
Identifier: DOID:0060872
Synonyms: autosomal dominant isolated somatotropin deficiency; congenital IGHD type II; congenital isolated GH deficiency type II; congenital isolated growth hormone deficiency type II; IDIOPATHIC GROWTH HORMONE DEFICIENCY TYPE II; IGHD2
Parent terms: is a isolated growth hormone deficiency
Evidence codes: IAGP association of genotype and phenotype; ISO sequence orthology

Genes annotated directly (1):
- Gh (growth hormone): IAGP from MouseDO; ISO from CTD; ISO from OMIM; 1 more
